# phosphatidylcholine binding (GO:0031210)

Organism: Homo sapiens
Source: miEAA, GO Annotations indirect mature

microRNAs (455):
hsa-let-7a-3p, hsa-let-7b-3p, hsa-let-7b-5p, hsa-let-7e-5p, hsa-let-7f-1-3p, hsa-let-7f-2-3p, hsa-miR-1-3p, hsa-miR-103b, hsa-miR-106a-5p, hsa-miR-106b-5p, hsa-miR-107, hsa-miR-10a-5p, hsa-miR-10b-5p, hsa-miR-1185-1-3p, hsa-miR-1185-2-3p, hsa-miR-1199-5p, hsa-miR-1207-5p, hsa-miR-122-5p, hsa-miR-1224-5p, hsa-miR-1225-3p, hsa-miR-1226-3p, hsa-miR-1229-3p, hsa-miR-1233-3p, hsa-miR-1233-5p, hsa-miR-124-3p,
hsa-miR-1245b-3p, hsa-miR-125a-5p, hsa-miR-125b-5p, hsa-miR-1267, hsa-miR-1269a, hsa-miR-1269b, hsa-miR-1273h-5p, hsa-miR-1276, hsa-miR-128-3p, hsa-miR-1288-3p, hsa-miR-129-1-3p, hsa-miR-129-2-3p, hsa-miR-129-5p, hsa-miR-1293, hsa-miR-1296-3p, hsa-miR-1301-3p, hsa-miR-1302, hsa-miR-130b-3p, hsa-miR-132-3p, hsa-miR-1321, hsa-miR-1323, hsa-miR-133a-3p, hsa-miR-133b, hsa-miR-135a-5p, hsa-miR-135b-5p,
hsa-miR-136-5p, hsa-miR-140-3p, hsa-miR-141-5p, hsa-miR-142-5p, hsa-miR-143-5p, hsa-miR-1468-3p, hsa-miR-1470, hsa-miR-148a-3p, hsa-miR-148a-5p, hsa-miR-148b-3p, hsa-miR-149-3p, hsa-miR-150-5p, hsa-miR-155-5p, hsa-miR-15a-5p, hsa-miR-15b-5p, hsa-miR-16-5p, hsa-miR-17-5p, hsa-miR-181a-5p, hsa-miR-186-3p, hsa-miR-186-5p, hsa-miR-18b-5p, hsa-miR-190a-3p, hsa-miR-1913, hsa-miR-192-5p, hsa-miR-193a-3p,
hsa-miR-193b-3p, hsa-miR-193b-5p, hsa-miR-194-3p, hsa-miR-195-5p, hsa-miR-196a-3p, hsa-miR-196a-5p, hsa-miR-197-3p, hsa-miR-1976, hsa-miR-19a-3p, hsa-miR-19b-3p, hsa-miR-204-3p, hsa-miR-205-3p, hsa-miR-20a-3p, hsa-miR-20a-5p, hsa-miR-20b-5p, hsa-miR-21-5p, hsa-miR-2116-3p, hsa-miR-215-3p, hsa-miR-215-5p, hsa-miR-216a-3p, hsa-miR-221-3p, hsa-miR-222-3p, hsa-miR-2355-3p, hsa-miR-24-3p, hsa-miR-26a-5p,
hsa-miR-26b-3p, hsa-miR-26b-5p, hsa-miR-27a-3p, hsa-miR-27b-3p, hsa-miR-296-3p, hsa-miR-298, hsa-miR-29a-3p, hsa-miR-302a-3p, hsa-miR-3065-3p, hsa-miR-30a-3p, hsa-miR-30b-3p, hsa-miR-30c-2-3p, hsa-miR-30c-5p, hsa-miR-30d-3p, hsa-miR-30e-3p, hsa-miR-3135b, hsa-miR-3144-5p, hsa-miR-3150a-5p, hsa-miR-3150b-5p, hsa-miR-3151-5p, hsa-miR-3155a, hsa-miR-3155b, hsa-miR-3158-5p, hsa-miR-3161, hsa-miR-3162-3p,
hsa-miR-3165, hsa-miR-3170, hsa-miR-3171, hsa-miR-3174, hsa-miR-3180, hsa-miR-3180-3p, hsa-miR-3180-5p, hsa-miR-3182, hsa-miR-3191-3p, hsa-miR-3192-5p, hsa-miR-3196, hsa-miR-3199, hsa-miR-32-5p, hsa-miR-320a-3p, hsa-miR-320c, hsa-miR-324-3p, hsa-miR-329-3p, hsa-miR-331-3p, hsa-miR-335-5p, hsa-miR-339-5p, hsa-miR-33a-3p, hsa-miR-33a-5p, hsa-miR-33b-3p, hsa-miR-33b-5p, hsa-miR-340-5p,
hsa-miR-345-3p, hsa-miR-34a-5p, hsa-miR-34c-3p, hsa-miR-3613-3p, hsa-miR-3616-5p, hsa-miR-3617-3p, hsa-miR-362-3p, hsa-miR-3620-3p, hsa-miR-3646, hsa-miR-3652, hsa-miR-3654, hsa-miR-3658, hsa-miR-365a-3p, hsa-miR-365a-5p, hsa-miR-365b-5p, hsa-miR-3662, hsa-miR-3664-5p, hsa-miR-367-5p, hsa-miR-3681-3p, hsa-miR-3689a-3p, hsa-miR-3689b-3p, hsa-miR-3689c, hsa-miR-370-3p, hsa-miR-371a-5p, hsa-miR-371b-5p,
hsa-miR-373-5p, hsa-miR-374a-5p, hsa-miR-374b-5p, hsa-miR-378a-3p, hsa-miR-378b, hsa-miR-378c, hsa-miR-378d, hsa-miR-378e, hsa-miR-378f, hsa-miR-378h, hsa-miR-378i, hsa-miR-382-3p, hsa-miR-383-3p, hsa-miR-3909, hsa-miR-3912-5p, hsa-miR-3915, hsa-miR-3916, hsa-miR-3918, hsa-miR-3926, hsa-miR-3936, hsa-miR-3941, hsa-miR-3942-3p, hsa-miR-422a, hsa-miR-424-5p, hsa-miR-4264,
hsa-miR-4282, hsa-miR-4284, hsa-miR-4298, hsa-miR-4303, hsa-miR-431-5p, hsa-miR-4312, hsa-miR-4313, hsa-miR-4314, hsa-miR-4319, hsa-miR-432-5p, hsa-miR-4324, hsa-miR-4330, hsa-miR-4418, hsa-miR-4421, hsa-miR-4422, hsa-miR-4423-5p, hsa-miR-4424, hsa-miR-4430, hsa-miR-4432, hsa-miR-4436a, hsa-miR-4438, hsa-miR-4446-5p, hsa-miR-4466, hsa-miR-4469, hsa-miR-4483,
hsa-miR-4512, hsa-miR-4515, hsa-miR-4517, hsa-miR-4523, hsa-miR-4524a-5p, hsa-miR-4524b-3p, hsa-miR-4524b-5p, hsa-miR-4528, hsa-miR-4645-3p, hsa-miR-4646-5p, hsa-miR-4651, hsa-miR-4652-3p, hsa-miR-4652-5p, hsa-miR-4659a-3p, hsa-miR-4659b-3p, hsa-miR-4667-3p, hsa-miR-4668-3p, hsa-miR-4668-5p, hsa-miR-4672, hsa-miR-4677-3p, hsa-miR-4679, hsa-miR-4689, hsa-miR-4713-5p, hsa-miR-4722-3p, hsa-miR-4728-5p,
hsa-miR-4732-3p, hsa-miR-4735-5p, hsa-miR-4739, hsa-miR-4740-3p, hsa-miR-4740-5p, hsa-miR-4743-3p, hsa-miR-4751, hsa-miR-4755-5p, hsa-miR-4756-5p, hsa-miR-4763-3p, hsa-miR-4775, hsa-miR-4778-3p, hsa-miR-4780, hsa-miR-4789-5p, hsa-miR-4790-3p, hsa-miR-4795-5p, hsa-miR-484, hsa-miR-485-5p, hsa-miR-488-5p, hsa-miR-491-5p, hsa-miR-497-5p, hsa-miR-5000-3p, hsa-miR-5004-5p, hsa-miR-5006-3p, hsa-miR-500a-3p,
hsa-miR-500b-3p, hsa-miR-5011-3p, hsa-miR-5011-5p, hsa-miR-503-5p, hsa-miR-504-3p, hsa-miR-509-3-5p, hsa-miR-509-5p, hsa-miR-514a-5p, hsa-miR-516a-3p, hsa-miR-516b-3p, hsa-miR-518a-5p, hsa-miR-5197-5p, hsa-miR-519a-3p, hsa-miR-519b-3p, hsa-miR-519c-3p, hsa-miR-519d-3p, hsa-miR-520a-5p, hsa-miR-520g-3p, hsa-miR-520h, hsa-miR-525-5p, hsa-miR-526b-3p, hsa-miR-527, hsa-miR-532-3p, hsa-miR-548a-3p, hsa-miR-548a-5p,
hsa-miR-548ab, hsa-miR-548ad-5p, hsa-miR-548ae-5p, hsa-miR-548aj-5p, hsa-miR-548ak, hsa-miR-548am-5p, hsa-miR-548ap-5p, hsa-miR-548aq-5p, hsa-miR-548ar-3p, hsa-miR-548ar-5p, hsa-miR-548as-5p, hsa-miR-548au-5p, hsa-miR-548av-5p, hsa-miR-548aw, hsa-miR-548ay-5p, hsa-miR-548az-3p, hsa-miR-548az-5p, hsa-miR-548b-5p, hsa-miR-548bb-5p, hsa-miR-548c-3p, hsa-miR-548c-5p, hsa-miR-548d-5p, hsa-miR-548e-3p, hsa-miR-548e-5p, hsa-miR-548f-3p,
hsa-miR-548f-5p, hsa-miR-548g-3p, hsa-miR-548g-5p, hsa-miR-548h-5p, hsa-miR-548i, hsa-miR-548j-5p, hsa-miR-548k, hsa-miR-548l, hsa-miR-548n, hsa-miR-548o-3p, hsa-miR-548o-5p, hsa-miR-548s, hsa-miR-548t-5p, hsa-miR-548w, hsa-miR-548x-5p, hsa-miR-548y, hsa-miR-552-3p, hsa-miR-552-5p, hsa-miR-5583-3p, hsa-miR-5587-5p, hsa-miR-559, hsa-miR-5590-3p, hsa-miR-5680, hsa-miR-5681a, hsa-miR-5692a,
hsa-miR-5694, hsa-miR-5698, hsa-miR-5699-3p, hsa-miR-5700, hsa-miR-571, hsa-miR-573, hsa-miR-590-3p, hsa-miR-599, hsa-miR-603, hsa-miR-608, hsa-miR-613, hsa-miR-6132, hsa-miR-615-3p, hsa-miR-616-5p, hsa-miR-619-5p, hsa-miR-622, hsa-miR-624-5p, hsa-miR-646, hsa-miR-6499-3p, hsa-miR-6501-3p, hsa-miR-6501-5p, hsa-miR-6506-5p, hsa-miR-6508-5p, hsa-miR-670-5p, hsa-miR-6727-3p,
hsa-miR-6732-5p, hsa-miR-6740-3p, hsa-miR-6741-3p, hsa-miR-6747-3p, hsa-miR-6748-3p, hsa-miR-6749-3p, hsa-miR-675-5p, hsa-miR-6751-3p, hsa-miR-6752-3p, hsa-miR-6752-5p, hsa-miR-6756-5p, hsa-miR-6757-3p, hsa-miR-676-3p, hsa-miR-676-5p, hsa-miR-6760-3p, hsa-miR-6761-5p, hsa-miR-6766-5p, hsa-miR-6768-5p, hsa-miR-6778-3p, hsa-miR-6778-5p, hsa-miR-6779-5p, hsa-miR-6780a-5p, hsa-miR-6782-5p, hsa-miR-6784-3p, hsa-miR-6785-5p,
hsa-miR-6796-3p, hsa-miR-6799-5p, hsa-miR-6801-5p, hsa-miR-6810-5p, hsa-miR-6815-3p, hsa-miR-6816-5p, hsa-miR-6823-5p, hsa-miR-6832-5p, hsa-miR-6836-5p, hsa-miR-6838-5p, hsa-miR-6842-5p, hsa-miR-6847-5p, hsa-miR-6849-3p, hsa-miR-6852-3p, hsa-miR-6855-5p, hsa-miR-6858-5p, hsa-miR-6862-3p, hsa-miR-6865-3p, hsa-miR-6880-5p, hsa-miR-6883-5p, hsa-miR-6890-5p, hsa-miR-7-5p, hsa-miR-7106-5p, hsa-miR-7110-5p, hsa-miR-7113-3p,
hsa-miR-7150, hsa-miR-7151-3p, hsa-miR-7152-5p, hsa-miR-7154-3p, hsa-miR-7162-5p, hsa-miR-744-3p, hsa-miR-744-5p, hsa-miR-765, hsa-miR-7847-3p, hsa-miR-7850-5p, hsa-miR-8052, hsa-miR-8054, hsa-miR-8057, hsa-miR-8060, hsa-miR-8062, hsa-miR-8064, hsa-miR-8071, hsa-miR-8485, hsa-miR-877-5p, hsa-miR-888-5p, hsa-miR-889-5p, hsa-miR-9-5p, hsa-miR-92a-2-5p, hsa-miR-92a-3p, hsa-miR-92b-3p,
hsa-miR-93-5p, hsa-miR-98-3p, hsa-miR-98-5p, hsa-miR-99a-3p, hsa-miR-99b-3p
